Organism: Drosophila melanogaster
Source: Gene Ontology annotations
Aspect: biological process
Evidence codes: IBA biological aspect of ancestor; IMP mutant phenotype

Genes annotated directly (2):
- Tace (tace): involved in, IMP PMID:36476876
- smo (smoothened): involved in, IBA

GO term: commissural neuron axon guidance
The process in which the migration of an axon growth cone of a commissural neuron is directed to its target in the brain in response to a combination of attractive and repulsive cues.
Identifier: GO:0071679
Synonyms: commissural neuron axon pathfinding
Parent terms: is a axon guidance
